microRNA set: MYH9
Species: Homo sapiens
Database: miEAA, NPInter mature

microRNAs (69):
hsa-miR-665, hsa-miR-25-3p, hsa-miR-124-3p, hsa-miR-92b-3p, hsa-miR-1205, hsa-miR-2117, hsa-miR-1256, hsa-miR-20b-3p, hsa-miR-1183, hsa-miR-324-3p, hsa-miR-148b-3p, hsa-miR-3120-3p, hsa-miR-433-3p, hsa-miR-542-3p, hsa-miR-612, hsa-miR-449c-3p, hsa-miR-454-3p, hsa-miR-367-3p, hsa-miR-34a-3p, hsa-miR-4325, hsa-miR-130b-3p, hsa-miR-580-3p, hsa-miR-4297, hsa-miR-1224-3p, hsa-miR-32-3p,
hsa-miR-381-3p, hsa-miR-3182, hsa-miR-140-3p, hsa-miR-302d-3p, hsa-miR-486-3p, hsa-miR-92a-1-5p, hsa-miR-199a-3p, hsa-miR-10a-3p, hsa-miR-218-2-3p, hsa-miR-142-3p, hsa-miR-765, hsa-miR-3074-3p, hsa-miR-545-3p, hsa-miR-920, hsa-miR-338-3p, hsa-miR-1294, hsa-miR-199b-3p, hsa-miR-4316, hsa-miR-532-3p, hsa-miR-302b-3p, hsa-miR-570-3p, hsa-miR-182-3p, hsa-miR-1248, hsa-miR-370-3p, hsa-miR-331-3p,
hsa-miR-501-3p, hsa-miR-149-3p, hsa-miR-107, hsa-miR-1258, hsa-miR-942-5p, hsa-miR-103a-2-5p, hsa-miR-3173-3p, hsa-miR-877-3p, hsa-miR-365a-3p, hsa-miR-506-3p, hsa-miR-4280, hsa-miR-193b-3p, hsa-miR-423-3p, hsa-miR-300, hsa-miR-4327, hsa-miR-1322, hsa-miR-3146, hsa-miR-363-3p, hsa-miR-410-3p
